ZNF574 (zinc finger protein 574) (part 1 of 3)
Homo sapiens, TFLink, small- and large-scale evidence

Targets (7574):
AAAS, AADAT, AAK1, AAMDC, AAMP, AANAT, AAR2, AARS2, AARSD1, AASDH, AASS, AATF, ABCA3, ABCA4, ABCA5, ABCB10, ABCB4, ABCB7, ABCB8, ABCB9, ABCC10, ABCC5, ABCD1, ABCD4, ABCE1,
ABCF1, ABCF2, ABCF3, ABHD10, ABHD12, ABHD13, ABHD14A, ABHD14A-ACY1, ABHD14B, ABHD16A, ABHD17A, ABHD5, ABI1, ABITRAM, ABL2, ABLIM2, ABLIM3, ABR, ABRAXAS2, ABT1, ACACB, ACAD11, ACAD8, ACAD9, ACADL,
ACADS, ACADSB, ACADVL, ACAP3, ACAT2, ACBD3, ACBD4, ACBD5, ACD, ACIN1, ACO1, ACOT11, ACOT13, ACOT7, ACOT8, ACOX1, ACOX3, ACP1, ACP2, ACP3, ACP6, ACSF3, ACSL3, ACSS2, ACTB,
ACTMAP, ACTN1, ACTN2, ACTN3, ACTN4, ACTR1A, ACTR3, ACTR3C, ACTR5, ACTR6, ACTR8, ACVR1, ACVR1C, ACYP2, ADAM11, ADAM15, ADAM22, ADAM32, ADAMTS1, ADAMTS10, ADAMTS15, ADAMTS17, ADAMTS20, ADAP2, ADAR,
ADAT1, ADAT2, ADAT3, ADCK1, ADCK5, ADCY3, ADGRE3, ADGRE5, ADGRF3, ADGRG6, ADGRL1, ADGRL2, ADGRV1, ADH5, ADHFE1, ADIPOR1, ADISSP, ADK, ADM, ADNP, ADNP2, ADORA2A, ADPGK, ADPRHL1, ADPRM,
ADPRS, ADRA1A, ADRM1, ADSL, ADSS2, AFF1, AFF4, AFG2B, AFG3L2, AFTPH, AGAP1, AGAP2, AGAP3, AGBL3, AGBL5, AGFG1, AGGF1, AGK, AGO1, AGO2, AGO3, AGPAT1, AGPAT3, AGPAT4, AGPS,
AHCY, AHCYL1, AHCYL2, AHDC1, AHI1, AHSA1, AIDA, AIFM1, AIG1, AIMP1, AIP, AIRIM, AJUBA, AK3, AK4, AK5, AK6, AK9, AKAP1, AKAP11, AKAP17A, AKAP19, AKAP3, AKAP8, AKAP8L,
AKAP9, AKIRIN1, AKIRIN2, AKNA, AKR1A1, AKR1B1, AKT1, AKT1S1, AKT2, AKTIP, ALAD, ALAS1, ALCAM, ALDH1A2, ALDH1A3, ALDH3A1, ALDH3A2, ALDH4A1, ALDH6A1, ALDH7A1, ALDOA, ALG1, ALG10, ALG10B, ALG12,
ALG13, ALG14, ALG2, ALG3, ALG5, ALG6, ALG9, ALKBH1, ALKBH2, ALKBH3, ALKBH4, ALKBH6, ALKBH7, ALKBH8, ALMS1, ALOX12B, ALOXE3, ALPL, ALS2, ALYREF, AMBRA1, AMD1, AMDHD1, AMDHD2, AMER1,
AMIGO1, AMMECR1L, AMOTL1, AMOTL2, AMPD2, AMZ2, ANAPC10, ANAPC11, ANAPC13, ANAPC15, ANAPC2, ANAPC4, ANAPC5, ANAPC7, ANG, ANGEL1, ANGEL2, ANGPTL6, ANK1, ANK2, ANK3, ANKEF1, ANKFY1, ANKHD1, ANKHD1-EIF4EBP3,
ANKIB1, ANKLE2, ANKRA2, ANKRD10, ANKRD11, ANKRD12, ANKRD13A, ANKRD13B, ANKRD16, ANKRD17, ANKRD18A, ANKRD18B, ANKRD2, ANKRD20A8P, ANKRD24, ANKRD26, ANKRD27, ANKRD28, ANKRD36, ANKRD36B, ANKRD37, ANKRD40, ANKRD42, ANKRD46, ANKRD49,
ANKRD52, ANKRD53, ANKRD54, ANKRD6, ANKS3, ANKS6, ANLN, ANO10, ANO4, ANO6, ANO8, ANP32E, ANTKMT, ANTXR1, ANTXR2, ANXA11, ANXA2, ANXA2R, ANXA4, ANXA5, ANXA7, AOPEP, AP1AR, AP1B1, AP1G1,
AP1G2, AP1S1, AP1S2, AP2A1, AP2B1, AP2M1, AP2S1, AP3B1, AP3B2, AP3D1, AP3M1, AP3M2, AP3S1, AP3S2, AP4B1, AP4E1, AP4M1, AP5B1, AP5M1, AP5S1, APAF1, APBA1, APBA3, APBB2, APBB3,
APC, APEX1, APH1A, APH1B, API5, APLF, APLP1, APOL2, APOLD1, APOOL, APP, APPL2, APRT, APTX, AQP10, AQR, ARAF, ARAP1, ARAP3, AREL1, ARF1, ARF3, ARF4, ARF5, ARF6,
ARFGAP1, ARFGEF2, ARFIP1, ARFIP2, ARFRP1, ARGLU1, ARHGAP1, ARHGAP11A, ARHGAP11B, ARHGAP15, ARHGAP18, ARHGAP21, ARHGAP22, ARHGAP24, ARHGAP26, ARHGAP27, ARHGAP32, ARHGAP4, ARHGAP40, ARHGDIA, ARHGEF1, ARHGEF12, ARHGEF16, ARHGEF17, ARHGEF2,
ARHGEF25, ARHGEF37, ARHGEF39, ARHGEF6, ARHGEF7, ARID1A, ARID1B, ARID2, ARID3B, ARID4A, ARID4B, ARIH2, ARK2N, ARL13B, ARL14EP, ARL15, ARL16, ARL2, ARL2-SNX15, ARL2BP, ARL3, ARL4A, ARL5B, ARL6IP1, ARL6IP4,
ARL6IP6, ARL8A, ARL8B, ARMC1, ARMC10, ARMC5, ARMC6, ARMC7, ARMC8, ARMCX4, ARMCX5, ARMH1, ARMH3, ARNT, ARPC1A, ARPC2, ARPC3, ARPC4, ARPC4-TTLL3, ARPC5, ARPC5L, ARPP19, ARRB1, ARRDC2, ARRDC3,
ARSG, ARSK, ARTN, ARV1, ASAH2B, ASB3, ASB6, ASB8, ASCC1, ASCC2, ASF1A, ASGR1, ASH1L, ASH2L, ASIC1, ASNS, ASPH, ASPHD1, ASPSCR1, ASTE1, ASTN2, ASXL1, ASXL2, ATAD2, ATAD2B,
ATAD3A, ATAD3B, ATAD5, ATE1, ATF1, ATF4, ATF5, ATF6, ATF6B, ATF7, ATF7-NPFF, ATG10, ATG101, ATG12, ATG13, ATG14, ATG16L1, ATG2A, ATG3, ATG4A, ATG4B, ATG4C, ATG5, ATG7, ATL1,
ATL2, ATM, ATMIN, ATN1, ATOSB, ATOX1, ATP11C, ATP13A2, ATP13A4, ATP1B1, ATP1B3, ATP23, ATP2A1, ATP2A3, ATP2B1, ATP2C1, ATP5F1A, ATP5F1B, ATP5F1D, ATP5F1E, ATP5MC1, ATP5MC2, ATP5MC3, ATP5ME, ATP5MF,
ATP5MF-PTCD1, ATP5MG, ATP5MJ, ATP5MK, ATP5PB, ATP5PD, ATP5PF, ATP5PO, ATP6AP1, ATP6AP1L, ATP6V0A1, ATP6V0B, ATP6V0C, ATP6V0E2, ATP6V1A, ATP6V1D, ATP6V1E1, ATP6V1F, ATP6V1G1, ATP6V1G2, ATP6V1G2-DDX39B, ATP9A, ATP9B, ATPAF1, ATPAF2,
ATR, ATRIP, ATRN, ATRX, ATXN1L, ATXN2, ATXN2L, ATXN3, ATXN7L1, ATXN7L3, AUNIP, AUP1, AURKA, AURKAIP1, AURKB, AVPI1, AXDND1, AZI2, AZIN1, B3GALNT2, B3GALT4, B3GALT6, B3GAT3, B4GALNT1, B4GALNT3,
B4GALT3, B4GALT4, B4GALT5, B4GALT7, B4GAT1, B9D1, B9D2, BAALC, BABAM1, BABAM2, BACE1, BACH1, BACH2, BAG1, BAG3, BAG4, BAHCC1, BAIAP2, BAK1, BANF1, BANP, BAP1, BAP18, BARHL1, BASP1,
BAX, BAZ1A, BAZ1B, BAZ2A, BAZ2B, BBC3, BBIP1, BBS1, BBS10, BBS2, BBS4, BBS5, BBS9, BBX, BCAP31, BCAR1, BCAR3, BCAS2, BCAS3, BCAT2, BCDIN3D, BCKDHA, BCKDHB, BCKDK, BCL11A,
BCL11B, BCL2L12, BCL2L13, BCL3, BCL6B, BCL9, BCL9L, BCLAF1, BCORL1, BCS1L, BDH2, BDKRB2, BDP1, BECN1, BEND3, BEST1, BET1, BET1L, BEX3, BFAR, BFSP1, BHLHE40, BICD1, BICD2, BICRAL,
BIK, BIN3, BIRC3, BIRC5, BIRC6, BIVM, BKGD, BLM, BLMH, BLOC1S1, BLOC1S2, BLOC1S3, BLOC1S4, BLOC1S5, BLOC1S5-TXNDC5, BLOC1S6, BLZF1, BMF, BMPR1A, BMPR1B, BMPR2, BMS1, BNIP1, BOD1, BOD1L1,
BOLA1, BOLA3, BORA, BORCS7, BORCS7-ASMT, BORCS8, BPGM, BPHL, BPNT1, BPTF, BRAF, BRCA1, BRCA2, BRD10, BRD2, BRD3OS, BRD4, BRD7, BRD8, BRD9, BRF1, BRF2, BRI3, BRI3BP, BRINP2,
BRIX1, BRK1, BRME1, BROX, BRPF1, BRPF3, BRWD1, BRWD3, BSCL2, BSDC1, BSG, BTAF1, BTD, BTF3, BTF3L4, BTG1, BTG2, BTG3, BTK, BTN2A2, BTRC, BUB1B, BUB3, BUD13, BUD23,
BUD31, BYSL, BZW1, C10orf143, C10orf90, C11orf24, C11orf52, C11orf65, C11orf68, C11orf98, C12orf43, C12orf57, C12orf60, C12orf76, C14orf93, C15orf40, C15orf61, C16orf46, C16orf86, C17orf100, C17orf113, C17orf75, C18orf21, C18orf32, C19orf12,
C19orf25, C19orf38, C19orf44, C19orf47, C19orf48P, C19orf53, C19orf81, C1D, C1GALT1, C1GALT1C1, C1GALT1C1L, C1orf105, C1orf122, C1orf159, C1orf174, C1orf21, C1orf232, C1orf35, C1orf52, C1orf53, C1orf74, C1QBP, C1QL4, C1QTNF1, C1QTNF2,
C1QTNF6, C1R, C1RL, C20orf96, C21orf58, C22orf23, C22orf46P, C2CD2L, C2CD4A, C2CD5, C2orf42, C2orf68, C2orf76, C2orf81, C3orf38, C4orf33, C4orf36, C4orf46, C4orf51, C5AR1, C5orf15, C5orf22, C5orf34, C5orf47, C5orf63,
C6orf118, C6orf120, C6orf58, C6orf62, C6orf89, C7orf25, C8G, C8orf33, C8orf44, C8orf48, C8orf76, C8orf82, C9orf43, C9orf72, C9orf78, CA12, CA13, CA5B, CAAP1, CAB39, CAB39L, CABIN1, CABLES1, CABLES2, CABP1,
CABYR, CACHD1, CACNA1A, CACNA2D4, CACNB1, CACNB3, CACNG8, CACTIN, CACUL1, CACYBP, CALCOCO1, CALCOCO2, CALD1, CALHM5, CALM1, CALM2, CALM3, CALR3, CAMK2B, CAMK2D, CAMK2N1, CAMLG, CAMTA1, CAMTA2, CAND1,
CAND2, CANT1, CAP1, CAPN10, CAPN14, CAPN15, CAPN7, CAPNS1, CAPRIN1, CAPS2, CAPZA1, CAPZA2, CARD8, CARF, CARHSP1, CARINH, CARS1, CASKIN2, CASP10, CASP3, CASP7, CASP9, CAST, CASTOR3P, CASZ1,
CAT, CATSPERB, CATSPERD, CATSPERG, CAV1, CBFA2T2, CBL, CBLL1, CBLN3, CBR4, CBX1, CBX5, CBY1, CC2D1A, CC2D1B, CC2D2B, CCAR1, CCAR2, CCDC102B, CCDC106, CCDC107, CCDC112, CCDC117, CCDC12, CCDC121,
CCDC124, CCDC126, CCDC127, CCDC137, CCDC14, CCDC142, CCDC146, CCDC15, CCDC150, CCDC159, CCDC163, CCDC167, CCDC171, CCDC174, CCDC178, CCDC18, CCDC181, CCDC184, CCDC186, CCDC191, CCDC192, CCDC22, CCDC24, CCDC25, CCDC28A,
CCDC28A-AS1, CCDC28B, CCDC3, CCDC30, CCDC33, CCDC38, CCDC39, CCDC40, CCDC43, CCDC47, CCDC51, CCDC57, CCDC59, CCDC6, CCDC66, CCDC71, CCDC71L, CCDC77, CCDC8, CCDC82, CCDC85C, CCDC86, CCDC88A, CCDC88B, CCDC88C,
CCDC9, CCDC90B, CCDC91, CCDC97, CCER2, CCM2, CCM2L, CCN1, CCNB1, CCNB1IP1, CCNB3, CCNC, CCND1, CCND3, CCNDBP1, CCNG2, CCNI, CCNK, CCNL1, CCNL2, CCNO, CCNT2, CCNY, CCNYL1, CCP110,
CCPG1, CCR10, CCT3, CCT4, CCT6A, CCT6B, CCT7, CCT8, CCZ1, CCZ1B, CD274, CD2BP2, CD300LG, CD46, CD68, CD70, CD72, CD83, CD8A, CDADC1, CDC123, CDC14B, CDC16, CDC20, CDC25C,
CDC26, CDC37, CDC37L1, CDC40, CDC42, CDC42BPA, CDC42EP1, CDC42EP3, CDC42EP4, CDC42SE1, CDC42SE2, CDC45, CDC50A, CDC6, CDC7, CDCA3, CDCA4, CDCA5, CDCA8, CDH23, CDH24, CDH26, CDIN1, CDIPT, CDK10,
CDK11A, CDK11B, CDK12, CDK16, CDK17, CDK18, CDK19, CDK2, CDK3, CDK4, CDK5, CDK5RAP1, CDK5RAP2, CDK5RAP3, CDK8, CDK9, CDKAL1, CDKL1, CDKL2, CDKL3, CDKL5, CDKN1B, CDKN2A, CDKN2AIP, CDKN2B,
CDKN2C, CDKN2D, CDNF, CDO1, CDPF1, CDR2, CDS2, CDT1, CDYL, CEACAM1, CEACAM21, CEACAM7, CEBPA, CEBPZ, CELF1, CELF6, CELSR3, CEMIP, CENPA, CENPBD1P, CENPC, CENPE, CENPF, CENPK, CENPL,
CENPO, CENPP, CENPQ, CENPS, CENPS-CORT, CENPT, CENPU, CENPW, CEP104, CEP112, CEP120, CEP128, CEP135, CEP152, CEP162, CEP170, CEP192, CEP250, CEP290, CEP295, CEP350, CEP44, CEP55, CEP57, CEP63,
CEP70, CEP76, CEP78, CEP85, CEP95, CERCAM, CERS5, CERT1, CES2, CES3, CETN3, CFAP20, CFAP206, CFAP210, CFAP276, CFAP298, CFAP298-TCP10L, CFAP299, CFAP410, CFAP52, CFAP53, CFAP54, CFAP57, CFAP58, CFAP61,
CFAP65, CFAP68, CFAP69, CFAP74, CFAP99, CFDP1, CFL1, CGGBP1, CGN, CGRRF1, CHAC1, CHAC2, CHAF1A, CHAMP1, CHCHD2, CHCHD3, CHCHD4, CHCHD5, CHCHD6, CHCT1, CHD1, CHD1L, CHD2, CHD3, CHD6,
CHD8, CHD9, CHEK2, CHERP, CHFR, CHID1, CHIT1, CHLSN, CHM, CHML, CHMP1A, CHMP1B, CHMP2A, CHMP4B, CHMP4C, CHMP5, CHN1, CHN2, CHP1, CHPF, CHPF2, CHRAC1, CHRNA2, CHRNA7, CHRNB1,
CHST10, CHST11, CHST12, CHST7, CHTF8, CHTOP, CHUK, CHURC1, CHURC1-FNTB, CIAO1, CIAO2A, CIAO2B, CIAO3, CIAPIN1, CIB2, CIBAR1, CIC, CIDEB, CILK1, CIMAP1C, CIMAP3, CIMIP5, CINP, CIPC, CIRBP,
CIRSR, CISD2, CISD3, CIT, CITED2, CIZ1, CKAP2L, CKS1B, CKS2, CLASP1, CLASP2, CLASRP, CLCC1, CLCF1, CLCN3, CLCN6, CLCN7, CLDN1, CLDN12, CLDN16, CLDND1, CLEC16A, CLGN, CLHC1, CLINT1,
CLIP1, CLK1, CLK3, CLK4, CLMP, CLN3, CLN5, CLN6, CLNS1A, CLOCK, CLP1, CLPB, CLPP, CLPTM1, CLPTM1L, CLPX, CLSTN1, CLTA, CLTB, CLTC, CLTCL1, CLU, CLUH, CLUL1, CMBL,
CMKLR2, CMPK1, CMSS1, CMTR1, CMTR2, CNBD2, CNBP, CNDP2, CNGA1, CNIH2, CNIH3, CNIH4, CNKSR3, CNN3, CNNM1, CNNM3, CNOT1, CNOT10, CNOT11, CNOT12, CNOT2, CNOT3, CNOT4, CNOT6, CNOT7,
CNOT8, CNOT9, CNP, CNPPD1, CNPY2, CNPY4, CNST, CNTD1, CNTLN, CNTNAP1, CNTNAP2, CNTRL, CNTROB, COA1, COA3, COA4, COA5, COA6, COASY, COG1, COG2, COG3, COG7, COG8, COIL,
COL16A1, COL19A1, COL1A1, COL25A1, COL27A1, COL4A5, COL4A6, COL6A1, COL9A2, COLGALT1, COMMD1, COMMD10, COMMD2, COMMD4, COMMD5, COMMD6, COMMD9, COMT, COMTD1, COP1, COPA, COPB2, COPE, COPG1, COPS2,
COPS3, COPS4, COPS5, COPS6, COPS7A, COPS7B, COPS8, COPS9, COPZ1, COQ10A, COQ10B, COQ3, COQ4, COQ5, COQ6, COQ8A, COQ8B, COQ9, CORO1A, CORO1B, CORO1C, CORO2A, CORO2B, CORO6, CORO7,
COX10, COX11, COX15, COX16, COX17, COX19, COX20, COX4I1, COX5A, COX5B, COX6A1, COX6C, COX7A2, COX7A2L, COX7B, COX7C, COX8A, COXFA4, COXFA4L3, CPAP, CPE, CPEB1, CPEB3, CPEB4, CPLANE2,
CPNE1, CPNE8, CPOX, CPPED1, CPSF1, CPSF3, CPSF4, CPSF6, CPT1B, CPT2, CPTP, CPVL, CRABP2, CRACD, CRADD, CRAT, CRBN, CRCP, CREB3, CREB3L2, CREB5, CREBBP, CREBL2, CREBRF, CREBZF,
CRELD1, CRELD2, CREM, CRHR1, CRIP1, CRK, CRKL, CRLF3, CRLS1, CRNKL1, CROCC, CROT, CRTC2, CRTC3, CRYBG1, CRYBG2, CRYGS, CRYZ, CRYZL1, CSAD, CSDE1, CSE1L, CSF1, CSGALNACT1, CSK,
CSKMT, CSNK1A1, CSNK1D, CSNK1G1, CSNK1G2, CSNK1G3, CSNK2A1, CSNK2A2, CSNK2B, CSPP1, CSRNP2, CSRNP3, CST3, CST9, CSTF1, CSTF2, CSTF2T, CSTF3, CSTPP1, CT62, CTBP2, CTC1, CTDNEP1, CTDP1, CTIF,
CTNNA1, CTNNAL1, CTNNB1, CTNNBIP1, CTNNBL1, CTNND1, CTNS, CTR9, CTSA, CTSC, CTSH, CTU1, CTU2, CUEDC1, CUEDC2, CUL2, CUL3, CUL4A, CUL4B, CUTC, CUX1, CWC15, CWC22, CWC25, CWC27,
CWF19L1, CWF19L2, CXCL12, CXCR4, CXXC1, CYB561A3, CYB561D1, CYB5B, CYB5D2, CYB5R1, CYB5R5, CYCS, CYLD, CYP1A1, CYP1B1, CYP20A1, CYP26B1, CYP27A1, CYP27B1, CYP2E1, CYP2R1, CYP39A1, CYP46A1, CYP51A1, CYREN,
CYRIB, CYSTM1, CYTH1, CYTH2, DAB1, DACH1, DAGLB, DALRD3, DAND5, DAO, DAP3, DAPK3, DAPP1, DARS2, DAXX, DAZAP2, DBF4B, DBI, DBNDD2, DBNL, DBP, DBR1, DBT, DCAF1, DCAF11,
DCAF12, DCAF16, DCAF17, DCAF4, DCAF5, DCAF6, DCAF7, DCAF8, DCAKD, DCDC2, DCDC2B, DCLRE1A, DCLRE1C, DCP1A, DCPH1, DCTD, DCTN1, DCTN2, DCTN3, DCTN4, DCTN5, DCTPP1, DCUN1D2, DCUN1D3, DCUN1D4,
DCUN1D5, DCXR, DDA1, DDAH2, DDB1, DDI2, DDIAS, DDIT3, DDIT4, DDN, DDOST, DDR1, DDX1, DDX11, DDX17, DDX18, DDX19A, DDX19B, DDX20, DDX21, DDX23, DDX24, DDX25, DDX27, DDX31,
DDX39A, DDX39B, DDX3X, DDX41, DDX42, DDX46, DDX47, DDX49, DDX5, DDX51, DDX52, DDX54, DDX55, DDX56, DDX60L, DECR2, DEDD, DEDD2, DEF8, DEGS2, DELE1, DELEC1, DENND2B, DENND3, DENND4A,
DENND4B, DENND4C, DENND6A, DENND6B, DEPDC1, DEPDC5, DEPDC7, DEPTOR, DERL2, DERL3, DERPC, DESI2, DET1, DFFA, DFFB, DGAT1, DGAT2, DGCR8, DGKA, DGLUCY, DGUOK, DHDDS, DHFR2, DHRS1, DHRS12,
DHRS13, DHRS4, DHRS7B, DHTKD1, DHX15, DHX16, DHX29, DHX30, DHX33, DHX34, DHX35, DHX36, DHX37, DHX38, DHX40, DHX57, DHX8, DHX9, DIABLO, DIAPH1, DIAPH3, DICER1, DIDO1, DIP2A, DIP2B,
DIP2C, DIS3, DIS3L2, DISC1, DISP3, DIXDC1, DKC1, DKK1, DKK2, DKKL1, DLAT, DLC1, DLG2, DLG3, DLG4, DLL1, DLL4, DLST, DLX3, DLX6, DMAC2L, DMAP1, DMKN, DMRTA1, DMTF1,
DMXL1, DNA2, DNAAF10, DNAAF11, DNAAF19, DNAAF3, DNAAF4, DNAAF5, DNAAF8, DNAH2, DNAI1, DNAI7, DNAJA3, DNAJB1, DNAJB11, DNAJB12, DNAJB13, DNAJB4, DNAJB6, DNAJB9, DNAJC1, DNAJC10, DNAJC11, DNAJC12, DNAJC14,
DNAJC16, DNAJC17, DNAJC18, DNAJC19, DNAJC2, DNAJC21, DNAJC24, DNAJC25, DNAJC25-GNG10, DNAJC27, DNAJC28, DNAJC30, DNAJC5, DNAJC6, DNAJC7, DNAL1, DNAL4, DNASE1, DNLZ, DNM1, DNM1L, DNM2, DNM3, DNMT1, DNPEP,
DNPH1, DNTTIP1, DNTTIP2, DOC2A, DOCK4, DOHH, DOK1, DOLK, DOLPP1, DONSON, DOP1A, DORIP1, DOT1L, DPAGT1, DPCD, DPF1, DPH1, DPH2, DPH3, DPH7, DPM2, DPM3, DPP3, DPP8, DPP9,
DPY19L2, DPY19L3, DPY19L4, DPY30, DPYSL2, DPYSL3, DPYSL5, DQX1, DRAM1, DRAP1, DRC12, DRC2, DRC4, DRC7, DRC8, DRG1, DRG2, DROSHA, DSE, DST, DSTN, DSTYK, DTD1, DTD2, DTWD1,
DTWD2, DTYMK, DUS1L, DUS2, DUS3L, DUSP10, DUSP11, DUSP12, DUSP19, DUSP3, DUSP6, DUSP7, DVL2, DXO, DYNC1I2, DYNC1LI1, DYNC2I1, DYNC2I2, DYNC2LI1, DYNLL1, DYNLRB2, DYNLT2, DYNLT3, DYRK1A, DYRK3,
DYRK4, DZANK1, DZIP1L, E2F2, E2F3, E2F4, E2F5, E2F6, E2F7, E4F1, EAPP, EBAG9, EBF1, EBNA1BP2, EBP, ECD, ECE2, ECH1, ECHDC1, ECI1, EDC3, EDC4, EDEM2, EDEM3, EDF1,
EDN1, EEA1, EED, EEF1A1, EEF1AKMT2, EEF1AKMT3, EEF1AKMT4, EEF1AKMT4-ECE2, EEF1D, EEF1E1, EEF1E1-BLOC1S5, EEF1G, EEF2, EEF2K, EEFSEC, EFCAB10, EFCAB11, EFCAB13, EFCAB6, EFCAB7, EFHB, EFHC1, EFHD1, EFL1, EFNA3,
EFNB1, EFNB3, EFTUD2, EGFR, EGLN2, EGLN3, EHBP1L1, EHD3, EHD4, EHHADH, EHMT1, EHMT2, EI24, EID2, EID2B, EIF1, EIF1AD, EIF1AX, EIF1B, EIF2A, EIF2AK1, EIF2AK2, EIF2B1, EIF2B3, EIF2B4,
EIF2B5, EIF2D, EIF2S1, EIF2S2, EIF3D, EIF3E, EIF3F, EIF3G, EIF3H, EIF3I, EIF3J, EIF3K, EIF3L, EIF3M, EIF4A1, EIF4A2, EIF4A3, EIF4B, EIF4E, EIF4E2, EIF4EBP1, EIF4ENIF1, EIF4G2, EIF5, EIF5A,
EIF5B, EIF6, EIPR1, ELAC1, ELAC2, ELAPOR1, ELAVL1, ELAVL2, ELF1, ELF3, ELK1, ELK4, ELL, ELL3, ELMOD2, ELMOD3, ELOA, ELOB, ELOF1, ELOVL1, ELOVL2, ELOVL6, ELP1, ELP2, ELP3,
ELP5, ELP6, EMC1, EMC10, EMC3, EMC4, EMC7, EMC8, EMC9, EMD, EME1, EME2, EMG1, EML2, EML6, EMSY, EMX1, EMX2, ENAH, ENC1, ENDOG, ENDOV, ENKD1, ENKUR, ENO1,
ENO2, ENO4, ENOX1, ENOX2, ENPP1, ENPP3, ENPP4, ENTR1, ENTREP3, ENY2, EOLA2, EOMES, EP300, EP400, EP400P1, EPB41, EPB41L3, EPB41L4B, EPB41L5, EPC1, EPCAM, EPG5, EPHA7, EPHB4, EPHX1,
EPM2A, EPM2AIP1, EPN1, EPRS1, EPS8, ERAL1, ERAP1, ERAP2, ERBB2, ERBB3, ERBIN, ERC1, ERCC1, ERCC5, ERCC6L2, ERCC8, ERGIC2, ERGIC3, ERH, ERI1, ERI2, ERI3, ERICH1, ERLIN1, ERLIN2,
ERMARD, ERMP1, ERO1B, ERP29, ERP44, ERV3-1, ERVK3-1, ESAM, ESCO1, ESCO2, ESD, ESF1, ESPL1, ESR2, ESS2, ESYT1, ESYT2, ETAA1, ETF1, ETFA, ETFBKMT, ETFDH, ETFRF1, ETNK1, ETNK2,
ETNPPL, ETS1, ETS2, ETV2, ETV3, ETV4, ETV5, EVI5, EXD1, EXD2, EXD3, EXO1, EXO5, EXOC1, EXOC2, EXOC4, EXOC5, EXOC6B, EXOC7, EXOG, EXOSC10, EXOSC2, EXOSC3, EXOSC4, EXOSC5,
EXOSC6, EXOSC8, EXOSC9, EXT2, EYA1, EYA3, EYA4, EZH1, EZR, F2RL1, F8, FAABTP, FAAH, FAAP100, FAAP20, FADD, FADS1, FADS2, FAF1, FAF2, FAHD1, FAM107B, FAM111B, FAM114A2, FAM117A,
FAM117B, FAM120AOS, FAM120B, FAM120C, FAM131A, FAM131B, FAM133B, FAM135A, FAM13A, FAM13B, FAM13C, FAM149B1, FAM151B, FAM161B, FAM162A, FAM167A, FAM168A, FAM174A, FAM174C, FAM185A, FAM187A, FAM193A, FAM193B, FAM199X, FAM204A,
FAM216A, FAM218A, FAM219A, FAM219B, FAM222A, FAM222B, FAM227A, FAM227B, FAM228B, FAM234B, FAM241B, FAM32A, FAM3A, FAM3C, FAM47E, FAM53C, FAM76A, FAM76B, FAM81A, FAM89B, FAM91A1, FAN1, FANCC, FANCD2, FANCE,
FANCG, FANCI, FANCL, FANCM, FAR2, FARP1, FARS2, FARSA, FASN, FASTK, FASTKD1, FASTKD2, FASTKD4, FASTKD5, FAT3, FAU, FAXDC2, FBF1, FBH1, FBLN1, FBRS, FBRSL1, FBXL12, FBXL13, FBXL17,
FBXL18, FBXL19, FBXL20, FBXL4, FBXL5, FBXL6, FBXL9P, FBXO15, FBXO16, FBXO17, FBXO2, FBXO22, FBXO24, FBXO27, FBXO28, FBXO3, FBXO30, FBXO31, FBXO33, FBXO34, FBXO36, FBXO38, FBXO42, FBXO45, FBXO46,
FBXO48, FBXO5, FBXO7, FBXO8, FBXO9, FBXW11, FBXW2, FBXW5, FBXW7, FBXW8, FBXW9, FCF1, FCGRT, FCHO1, FCHO2, FCHSD2, FDFT1, FDX1, FDX2, FDXACB1, FDXR, FEM1A, FEM1B, FEM1C, FEN1,
FER, FERRY3, FGD4, FGD6, FGF1, FGF13, FGF21, FGF5, FGF9, FGFBP3, FGFR1, FGFR1OP2, FGFR2, FGGY, FHAD1, FHIT, FHL1, FHL3, FHOD3, FIBP, FIG4, FILIP1, FIRRM, FIS1, FIZ1,
FJX1, FKBP10, FKBP14, FKBP15, FKBP1A, FKBP2, FKBP3, FKBP4, FKBP7, FKBP8, FKBP9, FKRP, FKTN, FLCN, FLI1, FLII, FLNB, FLT3LG, FLT4, FLYWCH1, FLYWCH2, FMC1, FMNL2, FMNL3, FMO4,
FMO5, FN3KRP, FNBP1, FNBP4, FNDC3A, FNDC3B, FNTA, FNTB, FOSL1, FOSL2, FOXA1, FOXA3, FOXB1, FOXB2, FOXC1, FOXD1, FOXF1, FOXJ1, FOXJ2, FOXJ3, FOXK2, FOXL1, FOXL2, FOXM1, FOXN2,
FOXN3, FOXO4, FOXP1, FOXP2, FOXP4, FOXRED1, FOXRED2, FPGS, FPGT, FRA10AC1, FRAT1, FREM2, FRG1, FRMD4A, FRMD4B, FRMD5, FRMD6, FRRS1, FRS2, FRS3, FSAF1, FSD1L, FSIP1, FSTL3, FTCD,
FTH1, FTL, FTO, FTSJ1, FTSJ3, FUBP1, FUBP3, FUNDC1, FUNDC2, FUT1, FUT4, FUZ, FXN, FXR1, FXYD6, FYCO1, FYN, FYRD1, FYTTD1, FZD1, FZD2, FZR1, G0S2, G2E3, G3BP1,
G6PC3, G6PD, GAB1, GABARAP, GABARAPL1, GABBR1, GABPA, GABPB1, GABPB2, GABRP, GADD45A, GADD45GIP1, GALC, GALE, GALK1, GALK2, GALM, GALNS, GALNT10, GALNT11, GALNT12, GALNT14, GALNT2, GALNT3, GALNT9,
GALNTL5, GALT, GAN, GAPDH, GAPVD1, GAR1, GARIN5A, GARNL3, GARRE1, GARS1, GART, GAS1, GAS2L3, GAS7, GATA2, GATA6, GATAD1, GATAD2A, GATAD2B, GATB, GATC, GATM, GBA1, GBA2, GCA,
GCC1, GCC2, GCDH, GCFC2, GCLC, GCLM, GCN1, GCNT2, GDAP1, GDE1, GDF15, GDF5, GDF9, GDI2, GDPD5, GEMIN4, GEMIN5, GEMIN6, GEMIN7, GEMIN8, GET1, GET3, GET4, GFER, GFI1,
GFI1B, GFM1, GFM2, GFPT2, GFRA1, GFRA2, GFRA3, GFY, GGA1, GGA2, GGA3, GGACT, GGCT, GGCX, GGN, GGNBP2, GGPS1, GHDC, GHITM, GHR, GHRHR, GHRL, GID4, GID8, GIN1,
GINS1, GINS2, GINS3, GINS4, GIPC1, GIPC2, GIT1, GIT2, GJA1, GK5, GLA, GLB1L, GLB1L3, GLCE, GLDC, GLG1, GLI1, GLI3, GLI4, GLIPR1L1, GLIPR2, GLO1, GLOD4, GLRA1, GLRX2,
GLRX3, GLRX5, GLT8D1, GLT8D2, GLUL, GLYCTK, GMEB1, GMFB, GMNN, GMPPA, GMPR2, GNA11, GNA13, GNAI2, GNAI3, GNAL, GNB1, GNB1L, GNB2, GNE, GNG11, GNG2, GNL1, GNL3, GNL3L,
GNPAT, GNPDA1, GNPNAT1, GNPTG, GOLGA2, GOLGA3, GOLGA8A, GOLGB1, GOLM2, GOLPH3, GOLPH3L, GOLT1B, GON4L, GON7, GOPC, GORASP1, GORASP2, GOSR1, GOSR2, GOT1, GOT2, GPA33, GPALPP1, GPANK1, GPATCH2,
GPATCH2L, GPATCH3, GPATCH4, GPATCH8, GPBP1, GPBP1L1, GPC6, GPCPD1, GPD1, GPD1L, GPD2, GPER1, GPHA2, GPHN, GPHRB, GPI, GPKOW, GPN1, GPN2, GPN3, GPNMB, GPR107, GPR108, GPR137, GPR153,
GPR158, GPR160, GPR180, GPR19, GPR20, GPR21, GPR35, GPR39, GPR63, GPRASP3, GPRC5A, GPRC5B, GPRC5C, GPRIN1, GPS2, GPSM2, GPSM3, GPT2, GPX1, GPX8, GRAMD1A, GRAMD1B, GRAMD1C, GRB2, GRHL3
